microRNA set: NONHSAG040858
Species: Homo sapiens
Database: miEAA, NPInter mature

microRNAs (1):
- hsa-miR-382-5p
